Organism: Homo sapiens
Source: Harmonizome dataset TargetScan Predicted Nonconserved microRNA Targets
Set type: microRNA
Association: target gene-microRNA associations predicted using nonconserved miRNA seed sequences
Measurement: association by computational motif search

Genes (339):
GUCA1C, TM9SF3, EFCAB13, PRRC1, THAP6, TEDDM1, NDRG3, RNF13, ZC3H4, TREML4, PATE4, CLEC4E, CLUL1, ECT2L, ZNF546, FGF2, FRRS1L, CA1, COXFA4L3, DUSP22, BLNK, ZRANB2, BCCIP, ZNF382, RPS6KA2,
NAP1L3, RGS17, WDR77, ANKRD33B, NODAL, ZPBP2, CDO1, DCAF12L2, RPS6KA6, TPP2, CEP72, SMAD4, AFDN, TCP11L2, CLINT1, IL33, ZNF430, TXNDC15, CALHM4, MBL2, H2BC18, GABRG1, ADAMTS19, ZCCHC3, CHD6,
C2orf69, DIO2, PLEKHA5, CCDC28A, NOSTRIN, HOXD10, GNPTAB, RMI1, ARHGAP18, VAT1L, ZCCHC7, AGK, E2F1, CNOT4, TMEM267, ADIPOQ, PRPF39, UBE2Q2, AKAP7, NTRK2, ZCCHC12, KRT222, ZNF778, FBXW10B, DLGAP1,
PALD1, FKTN, CALCR, POC1B-GALNT4, ARID1B, STK17A, TMEM167A, GALNT4, RAB4A, TMEM126B, CRISP1, DEPDC1, GLRA2, PAQR3, ZNF317, SRI, RHD, SCD5, TTC1, REG1B, ASB7, DIRC1, DDX43, EIF1AX, EXOC6,
MAGI2, MSS51, ANKRD34C, KLHL8, ATP5IF1, POLR2L, POLR2C, TM9SF1, UBL3, LRRC58, UFM1, ZFP1, CDC50A, TSTD2, WBP2, HECW1, KCNJ10, ANKRD10, ZNF561, BRCC3, APOOL, GTF2E1, TACR2, SLC11A2, ZNF341,
NKRF, SHF, ICOS, ZNF432, CAV1, ACADSB, IFNGR1, MUC13, FKBP7, SALL1, HEATR5A, CCDC73, LMO7, PTPN11, ARHGEF35, TESMIN, ELK4, PPP1R3C, SNRPB2, TTF2, SMIM43, C1QA, DMRTC1, TLR4, DMRTC1B,
TCAF2, CMPK2, PCTP, ID2, OLFM1, ANGPTL7, PLS1, GTPBP10, ALDH1A2, ZNF562, HRH4, COG3, MMRN2, CBX4, PRSS16, NCEH1, MACROH2A2, YRDC, FLT1, MYEF2, GOLGA8A, IFIT5, CCDC107, MTMR12, MTMR7,
KLHL14, KLRD1, SUB1, TBL1XR1, RNF166, TRIM4, WEE1, RAPGEF6, SPATS1, B3GALT6, RPL34, GPR176, USP53, HIVEP2, ENDOD1, TXNDC17, GPR65, SLC9A4, TMTC1, PHF14, HHLA2, RUNX1, EPM2A, ZNF143, SYTL5,
RPP38-DT, GET1, SDC2, EEIG2, C9, BRINP2, TDG, MAPK11, XKR9, NANP, CCDC34, SPC25, FGF5, CEP162, GOPC, TRHDE, DHX36, LSM14A, GLO1, HMCN1, ITGB2, LLPH, KRR1, PLS3, TET2,
VEZT, LACC1, HFM1, PCDH9, USP49, DUOX2, CEP78, AK2, POLR1G, CREM, FOXJ3, RP2, YME1L1, CD53, CCDC144A, LPAR4, GLIPR1L2, NRG3, CYFIP1, ISCA1, GNG5, KIF5B, ATP13A3, RBBP9, CALHM5,
RPIA, DDAH1, CNST, NBN, TLL1, C15orf40, PURG, CD47, CD274, RIDA, RGS13, PSMD5, RECQL, ZNF329, EPHA5, CT47A11, NIPA1, CT47A10, KIAA0040, GCSAM, SATB1, TPD52L3, OSBPL11, CT47A3, MYO1D,
CT47A2, FCRLA, PEX13, CT47A8, CT47A9, PPFIA1, CT47A4, CT47A1, CT47A5, CCNE2, IFNG, CT47B1, CT47A6, FLVCR1, FBXO34, CT47A7, ZNF781, CHDH, CYBB, GAL3ST3, HSPE1, LAX1, NUFIP2, EPRS1, RAD21,
B3GALNT1, RBM43, EEF1E1, ERI1, SLC36A4, ESS2, DDX21, ELP3, KRT20, P4HA1, IL36G, BIRC6, GM2A, ENOX2, HNRNPA2B1, NSF, DIAPH2, FEZF2, PTPRN2, ALX4, RAD51B, MAPK14, FNBP4, SEPTIN14, TRIM14,
COLGALT2, AMPD3, SIRAL2, CDC42, SLC26A4, B3GNT2, FOCAD, ZNF286B, BTBD10, EYA1, CEP95, KCTD9, GRSF1, MIMS1

Gene set: hsa-miR-1243
microRNA 1243. microRNAs (miRNAs) are short (20-24 nt) non-coding RNAs that are involved in post-transcriptional regulation of gene expression in multicellular organisms by affecting both the stability and translation of mRNAs. miRNAs are transcribed by RNA polymerase II as part of capped and polyadenylated primary transcripts (pri-miRNAs) that can be either protein-coding or non-coding. The primary transcript is cleaved by the Drosha ribonuclease III enzyme to produce an approximately 70-nt stem-loop precursor miRNA (pre-miRNA), which is further cleaved by the cytoplasmic Dicer ribonuclease to generate the mature miRNA and antisense miRNA star (miRNA*) products. The mature miRNA is incorporated into a RNA-induced silencing complex (RISC), which recognizes target mRNAs through imperfect base pairing with the miRNA and most commonly results in translational inhibition or destabilization of the target mRNA. The RefSeq represents the predicted microRNA stem-loop. [provided by RefSeq, Sep 2009] (NCBI Entrez Gene Database, 100302188)
Link: http://www.targetscan.org/cgi-bin/targetscan/vert_70/targetscan.cgi?mirg=hsa-miR-1243
